SUMOylation of DNA replication proteins
Homo sapiens, miEAA, miRPathDB Reactome mature

microRNAs (25):
hsa-miR-708-5p, hsa-miR-1203, hsa-let-7b-5p, hsa-miR-635, hsa-miR-4707-3p, hsa-miR-624-5p, hsa-miR-1180-3p, hsa-miR-4312, hsa-miR-5003-5p, hsa-miR-652-3p, hsa-miR-3161, hsa-miR-6508-5p, hsa-miR-4475, hsa-miR-24-3p, hsa-miR-186-5p, hsa-miR-16-5p, hsa-miR-30a-3p, hsa-miR-423-3p, hsa-miR-376a-2-5p, hsa-miR-5007-5p, hsa-miR-125b-5p, hsa-miR-8067, hsa-miR-324-5p, hsa-miR-4677-3p, hsa-miR-6770-3p
